# Brachial Amyotrophic Diplegia

Organism: Homo sapiens
Source: DisGeNET, all sources
Class: Disease or Syndrome

Score below 0.1, mostly text-mined (28):
- PIK3CA (phosphatidylinositol-4,5-bisphosphate 3-kinase catalytic subunit alpha)
- PIK3CB (phosphatidylinositol-4,5-bisphosphate 3-kinase catalytic subunit beta)
- PIK3CD (phosphatidylinositol-4,5-bisphosphate 3-kinase catalytic subunit delta)
- PIK3CG (phosphatidylinositol-4,5-bisphosphate 3-kinase catalytic subunit gamma)
- BAD (BCL2 associated agonist of cell death)
- AQP3 (aquaporin 3 (Gill blood group))
- GAPDH (glyceraldehyde-3-phosphate dehydrogenase)
- FGF19 (fibroblast growth factor 19)
- AKT1 (AKT serine/threonine kinase 1)
- BDNF (brain derived neurotrophic factor)
- BRAF (B-Raf proto-oncogene, serine/threonine kinase)
- CS (citrate synthase)
- EPHB2 (EPH receptor B2)
- GCG (glucagon)
- HRAS (HRas proto-oncogene, GTPase)
- MRPL58 (mitochondrial ribosomal protein L58)
- NGF (nerve growth factor)
- NRAS (NRAS proto-oncogene, GTPase)
- MAPK1 (mitogen-activated protein kinase 1)
- MAPK3 (mitogen-activated protein kinase 3)
- RPS6 (ribosomal protein S6)
- RPS6KB1 (ribosomal protein S6 kinase B1)
- RASSF7 (Ras association domain family member 7)
- XPR1 (xenotropic and polytropic retrovirus receptor 1)
- UTS2 (urotensin 2)
- STK33 (serine/threonine kinase 33)
- NLRP3 (NLR family pyrin domain containing 3)
- MIR34A (microRNA 34a)

UMLS: C4522181
